Oceanodroma tethys: curated Gene Ontology annotations
Source: UniProt-GOA
Evidence codes: ISS sequence or structural similarity

mitochondrial inner membrane (cellular component, GO:0005743)
- MT-CYB (Cytochrome b): located in, ISS
